# STAT5B (human)

Organism: Homo sapiens
Source: Enrichr library TRANSFAC and JASPAR PWMs
Set type: genes with a predicted binding motif of a transcription factor near the promoter
Resource: http://jaspar.genereg.net/html/DOWNLOAD/

Genes (1377):
MARCHF1, SELENOF, SEPTIN9, A1CF, ABCA13, ABCD2, ABCE1, ABHD2, ABI1, ABTB3, ACAA2, ACBD6, ACE, ACE2, ACO1, ACOX1, ACP6, ACTRT1, ADAD1, ADAM2, ADAMTS4, ADAMTS6, ADAP2, ADAT3, ADCY1,
ADCY5, ADH6, ADH7, ADIPOQ, AFG2B, AGGF1, AGRP, AGXT2, AHSG, AICDA, AIFM1, AK3, AKAP19, AKAP8, AKT3, ALB, ALCAM, ALDH8A1, ALOX5AP, ALPK3, AMD1, AMMECR1, AMN1, AMTN, ANG,
ANGPT1, ANGPTL1, ANGPTL5, ANKRA2, ANKRD37, ANKRD53, ANKS1B, AOAH, AOX1, AP2A1, APBA3, APCS, APOF, APPBP2, APRT, AQP6, ARHGAP17, ARHGAP24, ARHGAP44, ARHGEF3, ARHGEF38, ARHGEF39, ARHGEF6, ARHGEF7, ARID4A,
ARLN, ARMC3, ARMC9, ARMH3, ARPC1A, ARPP21, ARRDC3, ART4, ASAP3, ASB14, ASGR2, ASPH, ATF7, ATG14, ATG5, ATP11C, ATP2C1, ATP5PB, ATP6V0B, ATP6V1G3, ATP6V1H, ATP8B4, ATRNL1, ATXN10, ATXN3L,
ATXN7, ATXN7L1, B2M, B3GLCT, B4GALNT2, BABAM2, BAZ1A, BCCIP, BCHE, BCL7A, BDNF, BEND4, BEX4, BIRC2, BKGD, BLOC1S5, BLTP3A, BMP5, BMP6, BMPR2, BMX, BNIP5, BNIPL, BOC, BPGM,
BPNT2, BRMS1, BROX, BTBD10, BTBD7, BTLA, BTN1A1, BUB3, BUD13, BZW1, C11orf87, C12orf43, C12orf60, C15orf32, C19orf18, C19orf38, C1orf198, C1QTNF6, C1R, C2orf66, C3, C4BPB, C4orf33, C6orf118, C6orf47,
CA3, CA8, CABIN1, CACNG3, CADM3, CAGE1, CALHM3, CALN1, CAP2, CAPZA3, CARD6, CASP2, CASP4, CASP5, CASZ1, CATSPERB, CATSPERE, CBR1, CC2D2B, CCDC122, CCDC15, CCDC33, CCDC68, CCDC70, CCDC71L,
CCDC77, CCDC86, CCDC90B, CCL23, CCL27, CCL3, CCL3L1, CCL3L3, CCL8, CCN3, CCND1, CCNI2, CCR2, CD200R1L, CD276, CD300A, CD36, CD46, CD59, CD83, CD86, CD96, CDCA7, CDH16, CDK3,
CDK6, CDKN1A, CDO1, CDR2L, CEACAM20, CELF1, CELF2, CELF3, CENPC, CENPE, CEP162, CEP170, CEP290, CEP41, CEP57L1, CFAP210, CFAP47, CFAP52, CFL2, CHD6, CHEK2, CHGA, CHN1, CHODL, CHORDC1,
CHST9, CIMAP2, CISH, CITED4, CKMT1A, CKMT1B, CLASP2, CLC, CLCA1, CLCN3, CLDN14, CLDN22, CLDN4, CLDN8, CLEC10A, CLEC1B, CLEC2A, CLEC2B, CLEC2D, CLEC4G, CLN6, CLRN1, CLRN3, CLU, CLUL1,
CLVS2, CMBL, CNGA3, CNR1, CNTN3, COA1, COG2, COG6, COL1A2, COL9A1, COLQ, COPG2, COQ4, COX7C, CPEB3, CPM, CREB5, CRHBP, CROT, CRYBG1, CSDE1, CSN1S1, CSN3, CSNK2A1, CSRP3,
CT55, CTPS2, CUBN, CWF19L2, CXCL8, CXCR2, CXCR6, CXXC5, CYBC1, CYP11A1, CYP4Z1, CYP7A1, CYTH4, DACH2, DACT1, DAZL, DBF4B, DBI, DCAF4, DCLK1, DCX, DDX20, DDX23, DEFB126, DENND6A,
DEPDC7, DGKA, DGUOK, DHRS9, DICER1, DIO2, DIS3L, DISP2, DKK1, DLC1, DLD, DLGAP1, DMD, DMRTC1, DMRTC1B, DMXL2, DNAAF10, DNAAF2, DNAH12, DNAH5, DNAH7, DNAJC5G, DNAJC7, DNAJC9, DOCK10,
DOCK11, DOCK4, DOCK7, DOCK9, DOHH, DOK5, DOK6, DPY19L4, DSC2, DSG2, DSP, DYNLRB1, E2F5, EBAG9, ECE1, ECEL1, EDN3, EED, EGR2, EHD3, EIF4E, EIF4E3, EIF4ENIF1, EIF5, ELK4,
ELMO1, ELOA2, ELOVL4, ELP1, ELSPBP1, EMCN, EMP2, ENOSF1, ENOX1, EPCIP, EPGN, EPHB3, ERC1, ERGIC3, ERICH3, ERICH6B, ERMARD, ESYT1, EVI2B, EXO5, EXOSC9, EYA1, F11, F2RL2, FABP6,
FAM111A, FAM114A2, FAM193B, FAM199X, FAM47C, FAM50B, FAM53B, FAP, FAT2, FBXO27, FBXO45, FBXO9, FCGR1A, FCGR1BP, FCGR2B, FCGR2C, FCRL3, FCRL5, FCRL6, FER1L6, FGA, FGF2, FGF5, FGFR2, FH,
FIG4, FIGNL1, FLCN, FLRT3, FNDC9, FOLH1, FOLH1B, FOXA3, FOXP1, FOXR2, FOXRED2, FPR1, FPR3, FRG2C, FRMD4B, FRMD6, FRMD7, FUNDC2, FUT8, FXYD7, FZD10, G3BP2, GAB2, GABRA5, GABRG1,
GABRG2, GABRG3, GADD45A, GALNT14, GALNT18, GALNT2, GARIN3, GARRE1, GASK1B, GCK, GCNT1, GCNT4, GCOM1, GCSH, GDAP2, GFM2, GFRAL, GGA2, GIMAP2, GIPC1, GJA1, GJB5, GJD3, GJD4, GLA,
GLB1L3, GLCCI1, GLRA2, GLRX, GLS2, GLYATL1, GLYR1, GNG12, GNL3, GNS, GOLGA6L1, GOLGA6L6, GOLGA6L9, GOLGA8A, GOLGA8B, GOLIM4, GOSR1, GP2, GPM6B, GPR174, GPR63, GPR82, GPRC6A, GPSM2, GRAMD1B,
GRIA2, GRIA4, GRIK2, GRIP1, GRM1, GRM7, GRPEL2, GSPT2, GSTA1, GSTA2, GSTA5, GTF2B, GTF2H1, GTF2IRD2, GTF2IRD2B, GTF3C3, GTF3C6, GTPBP8, GUF1, GZMK, H1-5, H1-7, H2AB1, H2AB3, H2AJ,
H2BW2, H3C4, H4C16, HAPLN1, HAX1, HDAC9, HDGF, HDLBP, HEBP2, HELZ, HEPN1, HES2, HESX1, HEXIM2, HHATL, HHLA2, HIBADH, HIPK3, HLA-DRA, HMG20A, HNF4G, HNRNPD, HNRNPUL1, HOXA13, HOXA2,
HOXC13, HPS6, HRG, HRH2, HRH4, HSD11B1, HSD3B2, HSPA8, HTN3, HTR2B, HYAL4, HYI, IBA57, ICA1, ICE2, ID2, ID3, IFI44L, IFNA13, IFNA17, IFNA2, IFNA5, IFNG, IFNGR1, IFNGR2,
IFRD1, IFT56, IFT70B, IFT74, IFTAP, IGFL2, IGFL4, IGIP, IGSF6, IL13, IL16, IL17RD, IL18, IL18BP, IL18RAP, IL1RN, IL2RB, IL31RA, IL36G, IL7R, INPP4A, IPO9, IRF8, ISOC1, ISOC2,
ITGA7, ITGAE, ITIH2, ITM2A, ITPRID1, JAM3, JAML, JCHAIN, JDP2, JPT2, KALRN, KAZN, KBTBD12, KCNAB1, KCNE1, KCNE5, KCNH8, KCNIP4, KCNJ1, KCNJ13, KCNJ15, KCNJ16, KCNJ6, KCNK17, KCNK3,
KCTD6, KDM5D, KHDC1L, KHNYN, KIAA0753, KIAA1217, KIAA1549L, KIF1A, KIFAP3, KIR2DL1, KIR2DS1, KLHDC10, KLHDC8B, KLHL31, KLHL9, KPNA1, KRI1, KRT32, KRT38, KRTAP1-5, KRTAP10-10, KRTAP12-1, KRTAP12-2, KRTAP12-4, KRTAP13-2,
KRTAP21-3, KRTAP25-1, KRTAP26-1, KRTAP4-1, LACC1, LAMC3, LAMTOR5, LANCL3, LAP3, LATS1, LCE1E, LCE2D, LCMT1, LDAH, LEMD1, LETMD1, LGALS2, LIF, LINC02694, LINC02909, LINC02914, LMAN1, LMBRD1, LMBRD2, LMCD1,
LMNB1, LMO4, LNX1, LOC100132396, LOC100132963, LOC150786, LOC285733, LOC642597, LOXHD1, LOXL1, LPL, LPP, LRATD1, LRIT2, LRP6, LRRC10B, LRRC28, LRRC57, LRRC59, LRRC7, LRRC70, LRRC8C, LRRCC1, LRRIQ1, LRTM1,
LTA, LYG1, LYG2, LYLDT1, LYPD1, LYPLA2, LYRM4, LYSMD2, LYSMD3, LYZL1, LYZL2, M1AP, MACF1, MACROH2A2, MAD1L1, MAGEA1, MAGEA12, MAGEA2, MAGEC1, MAK16, MALT1, MAOB, MAP3K19, MAP3K3, MAP3K7CL,
MAP4K5, MAPK14, MB21D2, MBNL3, MBOAT4, MCCC2, MCTP2, MCU, MDFI, MDGA2, ME1, MECR, MED23, MEF2C, METTL25, MFAP4, MGA, MID1, MIER3, MINPP1, MITF, MKRN3, MLIP, MNMIP1, MOCS1,
MOCS3, MON1B, MOV10, MPDZ, MPEG1, MPHOSPH8, MPHOSPH9, MPIG6B, MPP2, MPV17, MRC1, MRGPRX3, MRPL13, MRPL44, MRPL46, MRPS18A, MS4A13, MSANTD4, MSMB, MSMP, MTHFR, MTR, MTRF1L, MTUS2, MVP,
MYBL1, MYEF2, MYG1, MYH15, MYH2, MYL1, MYO1E, MYOCD, MZB1, MZT2A, MZT2B, N4BP2, NACA, NADK2, NAF1, NAMPT, NAP1L3, NAPEPLD, NCAPG2, NCKAP1L, NCR1, NDFIP1, NDN, NDP, NDST4,
NDUFA2, NDUFAF6, NDUFB7, NEDD4, NEDD4L, NFE2L2, NFIC, NFYC, NGLY1, NIBAN1, NIPSNAP3A, NKX2-4, NLGN4Y, NLRP3, NMB, NME6, NMI, NMNAT2, NMT2, NOL7, NOSTRIN, NOTCH2, NOX4, NPEPL1, NPFFR2,
NPR3, NPRL2, NPTN, NPTX1, NPY1R, NR1H4, NRG1, NRK, NRP1, NSFL1C, NSMAF, NSUN4, NTM, NTN5, NTNG1, NUDCD1, NUDT12, NUDT6, NUMA1, NUP93, NUP98, NXF2, NXF2B, NXT2, OAZ2,
ODZ3, OFD1, OGFR, OIT3, OLFM3, OMG, OPRD1, OR10J1, OR11H2, OR2S2, OR4C12, OR4C13, OR4M2, OR52B4, OR52K1, OR52N4, OR52N5, OR7D4, ORAI1, OSGEP, OSM, OTUD6B, P3H2, PA2G4, PABPC3,
PACSIN1, PAK1IP1, PALLD, PANK3, PAPOLB, PAQR3, PAQR7, PARM1, PARP4, PARP8, PASK, PBK, PBLD, PCDH18, PCDHA11, PCDHA2, PCDHA4, PCDHA9, PCDHB7, PDCD7, PDCL3, PDE11A, PDE12, PDE1A, PDE1B,
PDE4B, PDE4D, PDE4DIP, PDLIM2, PDZRN4, PEAK1, PGGHG, PHB1, PHC3, PHF23, PHKB, PIBF1, PIGA, PIGK, PIGY, PIH1D2, PIK3C2B, PIK3C3, PIK3R5, PIM1, PIP, PIP4K2A, PIP4P1, PJVK, PKD2L1,
PKP2, PLAC8, PLBD1, PLCH1, PLEKHA5, PLEKHA8, PLEKHB1, PLEKHD1, PLET1, PLPP6, PLPPR1, PLS1, PNPLA6, POGZ, POLA1, POLB, POLR1C, POP1, POSTN, POU2F1, POU3F4, PPA1, PPFIA2, PPFIA4, PPP1R12A,
PPP1R12B, PPP1R1C, PPP1R3B, PPP1R9A, PPP2R1B, PPP2R5A, PRAMEF3, PRB1, PRDM1, PRDM2, PRDM9, PRF1, PRH1, PRKD3, PRKN, PRLR, PROS1, PRP4K, PRR11, PRR20A, PRR20B, PRR20C, PRR20D, PRR20E, PRR32,
PRR9, PRRT4, PRSS3, PRSS58, PSD3, PSEN1, PSMA2, PSMA4, PSMB8, PTCD3, PTGES, PTGR3, PTGS2, PTP4A1, PTPRN2, PTPRZ1, PWWP2A, PXDC1, PYROXD1, QSER1, RAB27A, RAB30, RAB3GAP2, RAB6C, RAB7A,
RAB8B, RABGAP1, RAI14, RAI2, RALB, RALGAPB, RANGAP1, RAPGEF3, RAPGEF5, RASGRP3, RASSF8, RBBP6, RBIS, RBM11, RBM22, RBM46, RBM47, RCAN1, REL, RERE, RFC2, RFK, RFPL4B, RFX4, RGL1,
RGS13, RGS16, RHBDD1, RHOBTB1, RHOV, RIOK1, RIPK3, RIPPLY2, RNASE1, RNASE12, RNASE4, RNASEK, RNASET2, RNF146, ROBO1, ROBO2, ROGDI, RPE65, RPL26L1, RPS16, RPS23, RPS27A, RPS29, RRH, RRP15,
RSAD2, RSPH4A, RSPO2, RSRC2, RTF2, RUSC1, RUSF1, RWDD1, SAMD13, SAMD3, SAMD5, SARDH, SATB2, SCAF11, SCAMP4, SCD5, SCG2, SCG3, SCIN, SCRN3, SDCBP2, SDR39U1, SEC23A, SEC23B, SEC24B,
SEC61G, SELENOS, SELP, SEMA4G, SEMG2, SENP8, SERGEF, SERINC1, SERINC3, SERPINA5, SERPINB8, SERTAD2, SERTAD3, SESTD1, SFT2D1, SFTA3, SH2D1B, SH3GLB1, SHCBP1, SHROOM1, SHROOM3, SIAH2, SIX1, SKIC2, SLC14A1,
SLC15A1, SLC16A9, SLC17A6, SLC19A4P, SLC1A7, SLC22A10, SLC22A15, SLC25A2, SLC25A21, SLC26A8, SLC2A9, SLC35D2, SLC35F1, SLC35G2, SLC36A1, SLC38A12, SLC41A3, SLC44A5, SLC4A7, SLC4A8, SLC5A8, SLC6A13, SLC7A14, SLC7A7, SLC7A8,
SLC9C1, SLCO1A2, SLCO1C1, SLTM, SMAP2, SMC4, SMG7, SNAPC5, SNRNP27, SNRPN, SNX16, SNX24, SNX4, SOCS3, SOD3, SOX21, SPAG6, SPAM1, SPART, SPATA19, SPATA31J1, SPATC1, SPC25, SPIN2B, SPIN3,
SPIN4, SPINK1, SPINT2, SPINT3, SPMIP2, SPP2, SPTBN1, SRC, SREK1, SRM, SRRM1, SRSF7, SSB, SSBP3, SSMEM1, ST6GALNAC6, ST8SIA3, ST8SIA5, STAC, STAMBPL1, STEAP2, STRBP, STRN3, STXBP3, SUCO,
SUMF2, SUN1, SUN3, SYBU, SYMPK, SYN3, SYNDIG1, SYNE2, SYT14, SYTL2, SYTL3, SYTL5, TACR3, TAF10, TAF13, TAF15, TAF1B, TANC2, TARS1, TAS2R31, TAS2R43, TAS2R9, TASOR, TASP1, TBC1D22B,
TBC1D31, TBC1D4, TBC1D8B, TBCA, TBX22, TBX5, TCAF2, TCF12, TCF20, TCIM, TDRD1, TEKT5, TENT5D, TEP1, TERB2, TERF2IP, TET2, TEX12, TEX9, TFCP2, TGFB2, THAP6, THEM5, THOC3, THYN1,
TIAL1, TIAM2, TIE1, TIMM22, TIMP3, TJAP1, TJP2, TM4SF18, TMC1, TMEM126A, TMEM144, TMEM158, TMEM178A, TMEM179, TMEM216, TMEM229B, TMEM33, TMEM41A, TMEM41B, TMF1, TMPRSS11B, TMX1, TMX3, TNFRSF19, TNFSF11,
TNFSF15, TNFSF18, TNIP1, TNIP3, TNKS2, TOGARAM1, TOMM20, TOR1AIP2, TOR3A, TPST2, TPT1, TRAF3IP2, TRAF6, TRAM1L1, TRIB2, TRIM23, TRIM34, TRIM35, TRIM36, TRIM43, TRIM43B, TRIM7, TRIM73, TRPV5, TRUB1,
TSLIG2, TTC17, TTC23, TTC27, TTC33, TTF2, TUBB1, TUFT1, TULP2, TUSC3, TWIST1, TXLNGY, TXNDC11, TXNRD1, TXNRD3, TYW2, UBAP2L, UBD, UBE2D3, UBE2E1, UBE2NL, UBE2R2, UBN1, UGT1A1, UGT1A4,
UGT1A6, UGT1A9, UGT2B15, UGT2B17, UGT2B28, UHMK1, UPP2, USF1, USP45, UTP14A, UXS1, VAC14, VANGL1, VANGL2, VBP1, VCAN, VCX2, VCX3B, VDAC2, VIP, VPREB3, VPS13A, VPS13B, VRTN, VWA3B,
WDR20, WDR25, WDR35, WDR82, WFDC1, WFDC12, WNT10B, WNT8B, WT1, XKR9, XXYLT1, YBX3, ZAN, ZBED3, ZC2HC1C, ZC3H14, ZC3H7A, ZCCHC3, ZDHHC6, ZFAT, ZFP3, ZFP30, ZFP37, ZFP57, ZG16B,
ZIM3, ZMAT2, ZMPSTE24, ZMYM6, ZMYND11, ZMYND15, ZNF112, ZNF132, ZNF133, ZNF140, ZNF155, ZNF16, ZNF169, ZNF175, ZNF177, ZNF18, ZNF181, ZNF22-AS1, ZNF221, ZNF223, ZNF225, ZNF226, ZNF227, ZNF230, ZNF233,
ZNF302, ZNF324, ZNF331, ZNF365, ZNF382, ZNF419, ZNF433, ZNF471, ZNF484, ZNF521, ZNF536, ZNF568, ZNF596, ZNF621, ZNF622, ZNF624, ZNF654, ZNF655, ZNF672, ZNF705D, ZNF774, ZNF8, ZNF821, ZNF850, ZNFX1,
ZSCAN1, ZSCAN5A
